Iris cyst
Homo sapiens, Human Phenotype Ontology gene annotations

An iris cyst is composed of a single cell layer of epithelium and is filled with fluid.

Identifier: HP:0011523
Parent terms: is a Abnormality iris morphology

Genes with this phenotype in their diseases (2):
- HMX1 (H6 family homeobox 1): oculoauricular syndrome (OMIM:612109, 1/3)
- MTSS2 (MTSS I-BAR domain containing 2): intellectual developmental disorder with ocular anomalies and distinctive facial features (OMIM:620086, 1/5)
